Organism: Mus musculus
Source: miEAA, miRWalk GO mature

microRNAs (8):
mmu-miR-17-5p, mmu-miR-362-5p, mmu-miR-19b-3p, mmu-miR-324-3p, mmu-miR-149-5p, mmu-miR-301b-3p, mmu-miR-26a-5p, mmu-miR-340-5p

microRNA set: GO0043171 peptide catabolic process
